SNX17 (Homo sapiens): relations recorded in MSigDB transcription factor motif sets

SNX17 has its expression controlled by GATA1; HNF1A; LEF1; LMO2; NR3C1; PITX2; SP1; STAT1; TCF3; TCF4; YY1; ZBTB14.